Difficulty In Tongue Movements
Homo sapiens, Harmonizome dataset DisGeNET Gene-Phenotype Associations

Link: https://www.disgenet.org/browser/0/1/0/C1853406
Set type: phenotype
Association: gene-phenotype associations curated from genetic association studies
Measurement: genetic association by data aggregation from genome-wide association and other genetic association studies

Genes (8):
- VPS13A (vacuolar protein sorting 13 homolog A)
- ATP13A2 (ATPase cation transporting 13A2)
- ALS2 (alsin Rho guanine nucleotide exchange factor ALS2)
- ERLIN2 (ER lipid raft associated 2)
- PLCB4 (phospholipase C beta 4)
- FRAS1 (Fraser extracellular matrix complex subunit 1)
- GNAI3 (G protein subunit alpha i3)
- EDN1 (endothelin 1)
